Organism: Homo sapiens
Source: Gene Ontology annotations
Aspect: biological process
Evidence codes: IDA direct assay; IEA electronic annotation; ISS sequence or structural similarity

Genes annotated directly (7):
- BMP2 (bone morphogenetic protein 2): involved in, ISS; IEA
- BMP4 (bone morphogenetic protein 4): involved in, ISS; IEA
- CTNNB1 (catenin beta 1): involved in, IEA
- IPO7 (importin 7): involved in, ISS; IEA
- LEF1 (lymphoid enhancer binding factor 1): involved in, ISS
- RPTOR (regulatory associated protein of MTOR complex 1): involved in, ISS
- SERPINE1 (serpin family E member 1): involved in, IDA PMID:27046084

GO term: positive regulation of odontoblast differentiation
Any process that activates or increases the frequency, rate or extent of odontoblast differentiation.
Identifier: GO:1901331
Synonyms: up regulation of odontoblast differentiation; up-regulation of odontoblast differentiation; upregulation of odontoblast differentiation
Parent terms: is a regulation of odontoblast differentiation; is a positive regulation of neuroepithelial cell differentiation
Regulates: positively regulates odontoblast differentiation
